# PD243204

Organism: Homo sapiens
Source: Probes & Drugs

Targets (13):
- IMPA1 (inositol monophosphatase 1): biochemical pActivity 4.95
- RORC (RAR related orphan receptor C): biochemical pActivity 4.45
- KDM4E (lysine demethylase 4E): biochemical pActivity 5.3
- PAX8 (paired box 8): cellular pActivity 5.46
- NPC1 (NPC intracellular cholesterol transporter 1): biochemical pActivity 6.0
- KDM5A (lysine demethylase 5A): biochemical pActivity 6.72
- KDM5C (lysine demethylase 5C): biochemical pActivity 5.01
- MITF (melanocyte inducing transcription factor): cellular pActivity 5.69
- RAB9A (RAB9A, member RAS oncogene family): biochemical pActivity 6.6
- FBXO3 (F-box protein 3): biochemical pActivity 5.3
- KMT2A (lysine methyltransferase 2A): biochemical pActivity 4.6
- MEN1 (menin 1): biochemical pActivity 4.6
- ALDH1A1 (aldehyde dehydrogenase 1 family member A1): biochemical pActivity 5.05
